nucleologenesis
Arabidopsis thaliana, Gene Ontology annotations

A cellular process that results in the biosynthesis of constituent macromolecules, assembly, and arrangement of constituent parts of a nucleolus, a small, dense body one or more of which are present in the nucleus of eukaryotic cells.

Identifier: GO:0017126
Synonyms: nucleolus biogenesis
Parent terms: is a nucleolus organization; is a cellular component biogenesis
Aspect: biological process
Evidence codes: IBA biological aspect of ancestor; IMP mutant phenotype

Genes annotated directly (1):
- AT5G62440 (EMB514 (DUF3223)): acts upstream of or within, IMP PMID:15341625 | involved in, IBA
